# transmedullary neuron Tm5a

Organism: Drosophila melanogaster
Source: Alliance of Genome Resources curated wild-type expression

Transmedullary Tm5 neuron that is centered on a single yellow column in the medulla and arborizes in the M3, M6 and M8 layers, reaching some neighboring columns laterally (Kind et al., 2021). It selectively receives input from the R7 (and not R8) photoreceptor of its central column (Kind et al., 2021). Its axon terminates in lobula layer 5B after a characteristic reversal of direction (Kind et al., 2021). It provides input to the lobula intrinsic neuron Li4 via many synapses, and also to the lobula tangential neuron LT11 (Lin et al., 2016). It is a cholinergic neuron (Karuppudurai et al., 2014).

Genes expressed here (4):
- DIP-theta (Dpr-interacting protein theta): (adult stage, in situ reporter) PMID:30467080
- ChAT (Choline acetyltransferase): (adult stage, immunohistochemistry) PMID:24507194
- DIP-gamma (Dpr-interacting protein gamma): (adult stage, in situ reporter) PMID:26687361; (adult stage, in situ reporter) PMID:30467080
- ort (ora transientless): (adult stage, in situ reporter) PMID:24507194; (adult stage, in situ reporter) PMID:24766346; 1 more

Identifier: FBbt:00110072
Synonyms: Tm5a
Parent terms: is a transmedullary neuron Tm5; is a narrow field transmedullary neuron; is a adult cholinergic neuron
